Transcription factor: VSX1 (visual system homeobox 1)
Species: Homo sapiens
Database: ChEA3 tissue library, colon
Content: genes co-expressed with the factor in samples of this tissue

Co-expressed genes (300):
IARS2P1 AC068044.1 RP3-468K18.7 RP11-1084J3.3 BRI3P1 PRR25 ADIPOR1P2 ERP29P1 RP11-355K23B.1 KATNBL1P2 RP11-578F21.2 CBX3P1 RP11-274B18.3 RP11-347C12.3 AC130360.8 NEK8 TCEAL6 RPS6P12 RP11-212P7.1 RP11-295H24.3 THA1P RP11-364P2.2 RP11-640N20.8 RP11-757F18.3 AKR1B1P2
RDH12 TP53AIP1 PUS1 ZNF487 RP11-172F4.2 RP11-872D17.8 GTF2IP3 AC105339.1 HSPB3 RP11-697N18.1 RLIMP2 RPS11P5 CHCHD2P6 FREY1 RP11-15G8.1 AC012065.5 RP11-597D13.7 RP11-345J4.3 KLHL34 SEC14L5 AC018463.4 STMND1 RP11-34P1.1 MRPS18AP1 SLC9A5
PACRG AMD1P4 ICAM4 RP1L1 RP11-79D8.2 YIPF6 PTGES3P3 PCDHB11 CHIC2 ERICH6B AC011380.8 CTD-2522E6.4 PCDHB4 IL6STP1 RDH16 PNMT KATNAL2 AGBL1 PRR23C DNAJB5P1 PRORY SLC5A5 GDF5-AS1 SH3GL1P1 LINC03042
FTH1P20 IL40 SC22CB-1E7.1 SHANK1 GLRA3 DELEC1 ASB18 ZIM3 DYNLT4 GALR1 OXCT2P1 KSR2 ARHGAP42P4 FSD2 ST8SIA1 GDF7 DRAXIN EXD1 GRK7 CCDC38 UBE2QL1 RPS2P45 CNDP1 ZNF660 NPM1P14
PRR5-ARHGAP8 RP11-44F14.1 AC008686.1 PCDH11X IGHV1OR15-3 TLL2 RLIMP1 FAT3 RP11-428G5.7 ISLR2 KCNMB3 RP11-333E13.4 RP11-329A14.1 FLACC1 ZNF486 ZFP82 KCNJ14 EEF1A1P30 ZNF233 GYG2P1 GSDMA SLC25A21 PCDHGA5 RHD CFAP221
ZNF500 WDR97 NBPF2P MYO15A EEF1AKMT3 FAM161A KIF6 HNRNPA1P33 H4C12 SPATA6L PRR19 RPS6P20 ZNF626 CFAP97D1 ATP5F1AP10 PDCD6IPP1 RP11-346I3.2 RP13-130D24.1 EFCAB6 ANKRD20A3P CLN8 ZNF843 FAM47E RSKR ZNF471
SLC26A8 SSTR2 DENND2C RP11-429P3.2 FZD9 NPY2R SLC1A6 ABRA SETP5 RFTN2 TERB1 RPL7P21 FBXO15 BEAN1 POTEC HNRNPA1P30 SLC7A14 PRDM14 TMEM213 ZNF568 SULT1C5P ARIH2OS DRC9 A2ML1 MACROD2
TPTE GLB1L3 METTL6 DNM1P46 NME7 KRT42P AC008072.1 CYP11A1 GPR85 KLHL31 WHAMMP2 CCDC30 LMO1 MTRFR PRDM7 EPPIN PNKDP1 ZNF382 MGAT4EP CATSPERG ZNF90P1 NIFKP4 AP002962.1 TRAPPC3L ZNF667
TNR HSD11B1L TMPRSS11B NXNL2 ZGPAT MGAT4C SLC13A4 ERVW-1 CYP46A1 TBC1D3I ST8SIA5 RP11-313J2.1 SPTLC3 CTCFL SLC35G3 SLC22A25 FGF13 CFAP69 NDUFA9P1 HYDIN KIR3DX1 SLC16A12 YWHAZP2 GOLGA8IP CTD-2554C21.2
GTF2IP7 ZC3H11D CSMD1 PPIAL4G ANKLE1 CCDC169 SLC4A8 FBXO40 PLEKHD1 HHAT CEP126 KCNA7 TMEM68 LDHAL6CP ZYG11A ADAM7 HNRNPA1P54 GOLGA8G TOGARAM2 OPRM1 RPS4XP5 URAHP HTN1 KCNV1 TMPRSS12
ADAMTS16 SV2C TECRL GPR137C CYB5R5 RP11-819M15.2 RP11-484L7.2 AP003068.18 H3-5 HINT3 PATE2 SCLY TVP23A TIGD1 RP11-266L9.1 BEST3 MCF2L2 ANKRD30A L2HGDH FBXO48 ANKRD18B SERINC4 GABRB3 ZNF675 UNC80
CACNB4 EFCAB12 CFAP107 SLC19A4P NDE1P2 CFL1P1 SNTG1 SCRG1 LIN28A ZAN PDE11A FAM110D CCDC144BP PPP5D1P ATG10 TTLL10 AP4S1 DEFB108B KASH5 ACSS3 NPAP1P3 SLC24A2 RP11-574M7.1 RP11-362F19.2 TRPM1
